Organism: Xenopus tropicalis
Source: Alliance of Genome Resources disease annotations
Evidence codes: IEA electronic annotation

Associated genes (2):
- ptgs1 (prostaglandin-endoperoxide synthase 1): marker via orthology, IEA based on PTGS1 (Hsa)
- kdr (kinase insert domain receptor): marker via orthology, IEA based on KDR (Hsa)

Further genes annotated to more specific terms (2):
- uchl1 (ubiquitin C-terminal hydrolase L1)
- mtus1 (microtubule associated scaffold protein 1)

Disease: salivary gland carcinoma
A salivary gland cancer that has material basis in epithelial cells.
Identifier: DOID:0050904
Parent terms: is a carcinoma; is a salivary gland cancer
Child terms with annotated genes: salivary gland adenoid cystic carcinoma (2)
